PE(20:4(8Z,11Z,14Z,17Z)/16:0)
Homo sapiens, Harmonizome dataset HMDB Metabolites of Enzymes

Link: http://www.hmdb.ca/metabolites/HMDB09418
Set type: metabolite
Association: protein-metabolite associations by manual literature curation
Measurement: association by literature curation

Genes (42):
- PLSCR5 (phospholipid scramblase family member 5)
- ABHD4 (abhydrolase domain containing 4, N-acyl phospholipase B)
- ATP8B1 (ATPase phospholipid transporting 8B1)
- ATP10A (ATPase phospholipid transporting 10A (putative))
- PLA2G5 (phospholipase A2 group V)
- NAPEPLD (N-acyl phosphatidylethanolamine phospholipase D)
- PLA2G2D (phospholipase A2 group IID)
- PLA2G6 (phospholipase A2 group VI)
- PISD (phosphatidylserine decarboxylase)
- ATP8B4 (ATPase phospholipid transporting 8B4 (putative))
- PLD2 (phospholipase D2)
- PLA2G4A (phospholipase A2 group IVA)
- ATP8B2 (ATPase phospholipid transporting 8B2)
- ATP8B3 (ATPase phospholipid transporting 8B3)
- PLTP (phospholipid transfer protein)
- ATP8A2 (ATPase phospholipid transporting 8A2)
- PEBP1 (phosphatidylethanolamine binding protein 1)
- PLA2G1B (phospholipase A2 group IB)
- PLA2G2E (phospholipase A2 group IIE)
- PLSCR4 (phospholipid scramblase 4)
- PLA2G3 (phospholipase A2 group III)
- ATP11C (ATPase phospholipid transporting 11C (ATP11C blood group))
- PLA2G4B (phospholipase A2 group IVB)
- ATP11B (ATPase phospholipid transporting 11B (putative))
- PLA2G10 (phospholipase A2 group X)
- PLD1 (phospholipase D1)
- PLA2G2F (phospholipase A2 group IIF)
- PLSCR3 (phospholipid scramblase 3)
- ATP8A1 (ATPase phospholipid transporting 8A1)
- PEBP4 (phosphatidylethanolamine binding protein 4)
- PLD4 (phospholipase D family member 4)
- CEPT1 (choline/ethanolamine phosphotransferase 1)
- ATP11A (ATPase phospholipid transporting 11A)
- ATP10B (ATPase phospholipid transporting 10B (putative))
- PLA2G12B (phospholipase A2 group XIIB)
- PLSCR2 (phospholipid scramblase 2)
- ATP9A (ATPase phospholipid transporting 9A)
- PEMT (phosphatidylethanolamine N-methyltransferase)
- ATP10D (ATPase phospholipid transporting 10D (putative))
- SELENOI (selenoprotein I)
- PLD3 (phospholipase D family member 3)
- PLSCR1 (phospholipid scramblase 1)
